Organism: Mus musculus
Source: miEAA, GO Annotations indirect mature

microRNAs (5):
mmu-miR-7231-3p mmu-miR-7116-3p mmu-miR-6951-3p mmu-miR-686 mmu-miR-129-5p

microRNA set: promoter-enhancer loop anchoring activity (GO:0140585)
